perikaryon
Homo sapiens, Harmonizome dataset GO Cellular Component Annotations 2015

The portion of the cell soma (cell body) that excludes the nucleus. (Gene Ontology, GO_0043204)

Link: http://amigo.geneontology.org/amigo/term/GO:0043204
Set type: cellular component

Genes (67):
- NEURL1 (neuralized E3 ubiquitin protein ligase 1)
- NGB (neuroglobin)
- NSMF (NMDA receptor synaptonuclear signaling and neuronal migration factor)
- ITGA8 (integrin subunit alpha 8)
- CHRNA10 (cholinergic receptor nicotinic alpha 10 subunit)
- CCK (cholecystokinin)
- PI4K2A (phosphatidylinositol 4-kinase type 2 alpha)
- KLHL24 (kelch like family member 24)
- EFNA2 (ephrin A2)
- ASS1 (argininosuccinate synthase 1)
- KCNA1 (potassium voltage-gated channel subfamily A member 1)
- CDK5 (cyclin dependent kinase 5)
- NEUROG1 (neurogenin 1)
- TTLL7 (tubulin tyrosine ligase like 7)
- NDN (necdin, MAGE family member)
- TMEM100 (transmembrane protein 100)
- CNR2 (cannabinoid receptor 2)
- GRIK5 (glutamate ionotropic receptor kainate type subunit 5)
- UCN (urocortin)
- CNTNAP2 (contactin associated protein 2)
- AIF1 (allograft inflammatory factor 1)
- HDAC6 (histone deacetylase 6)
- MAP2K1 (mitogen-activated protein kinase kinase 1)
- PPP1CA (protein phosphatase 1 catalytic subunit alpha)
- CTSV (cathepsin V)
- BDNF (brain derived neurotrophic factor)
- DDN (dendrin)
- KCNC2 (potassium voltage-gated channel subfamily C member 2)
- HTR5A (5-hydroxytryptamine receptor 5A)
- CRHBP (corticotropin releasing hormone binding protein)
- KCNA2 (potassium voltage-gated channel subfamily A member 2)
- DRD2 (dopamine receptor D2)
- CCL2 (C-C motif chemokine ligand 2)
- CYP11A1 (cytochrome P450 family 11 subfamily A member 1)
- CACNA1F (calcium voltage-gated channel subunit alpha1 F)
- MAP2K4 (mitogen-activated protein kinase kinase 4)
- BGLAP (bone gamma-carboxyglutamate protein)
- GLUL (glutamate-ammonia ligase)
- AZIN2 (antizyme inhibitor 2)
- EPHA4 (EPH receptor A4)
- MAPK1 (mitogen-activated protein kinase 1)
- OPRM1 (opioid receptor mu 1)
- RESP18 (regulated endocrine specific protein 18)
- CCR2 (C-C motif chemokine receptor 2)
- ENO2 (enolase 2)
- NTRK2 (neurotrophic receptor tyrosine kinase 2)
- PDE9A (phosphodiesterase 9A)
- PDE11A (phosphodiesterase 11A)
- CRH (corticotropin releasing hormone)
- GRIK4 (glutamate ionotropic receptor kainate type subunit 4)
- RBFOX3 (RNA binding fox-1 homolog 3)
- TH (tyrosine hydroxylase)
- GRIK2 (glutamate ionotropic receptor kainate type subunit 2)
- ZPR1 (ZPR1 zinc finger)
- KCND2 (potassium voltage-gated channel subfamily D member 2)
- CTNND2 (catenin delta 2)
- LRRK2 (leucine rich repeat kinase 2)
- PCSK2 (proprotein convertase subtilisin/kexin type 2)
- CNGA3 (cyclic nucleotide gated channel subunit alpha 3)
- TOP1 (DNA topoisomerase I)
- GRIK3 (glutamate ionotropic receptor kainate type subunit 3)
- SYNPO (synaptopodin)
- ITGA1 (integrin subunit alpha 1)
- BTD (biotinidase)
- SIRT2 (sirtuin 2)
- RACK1 (receptor for activated C kinase 1)
- NPFF (neuropeptide FF-amide peptide precursor)
